Male Pseudohermaphroditism
Homo sapiens, Harmonizome dataset DisGeNET Gene-Disease Associations

Hermaphroditism refers to a discrepancy between the morphology of the gonads and that of the external genitalia. In male pseudohermaphroditism, the genotype is male (XY) and the external genitalia are imcompletely virilized, ambiguous, or complete female. If gonads are present, they are testes. (Human Phenotype Ontology, HP_0000037)

Link: https://www.disgenet.org/browser/0/1/0/C0238395
Set type: disease
Association: gene-disease associations curated from genetic association studies
Measurement: genetic association by data aggregation from genome-wide association and other genetic association studies

Genes (50):
HSD17B13 LGR6 CYB5A HHAT CEP55 WDPCP CHST3 MNX1 DHH SRY CEP290 TMEM107 COX7B HSD17B7 AMH CSPP1 RPGRIP1L TMEM231 DMRT1 SPATA7 SRD5A2 MKS1 TMEM216 CYP11A1 CBX2
B9D2 HCCS ATRX AKR1C2 LHCGR AR RPGRIP1 HSD17B3 TCTN2 SOX9 MAP3K1 WT1 NR0B1 NR5A1 NDUFB11 TMEM67 AKR1C4 DHRS11 B9D1 AMHR2 HSD3B2 HSD11B1L CYP17A1 CC2D2A POR
